Organism: Homo sapiens
Source: ChEA3 tissue library, pancreas
Content: genes co-expressed with the factor in samples of this tissue

Co-expressed genes (300):
ZNF676 ZNF43 ZNF737 ZNF92 RP11-432N13.2 NIFKP6 RP11-62E14.2 RPL29P33 RP11-117N2.2 ZNF355P STPG2 OR8B7P TAS1R1 RP11-680E19.1 MSTN AC007318.5 RP11-255H23.2 ZNF708 EFCAB10 ZNF728 SNX27 ACTG1P19 RP11-340I6.5 HIGD1AP14 MTND4P26
RP11-160A9.3 TEKT3 CTAGE14P ZNF91 AC078899.3 ST13P18 HSP90B3P DSCR8 EMILIN3 EEF1A1P5 RP4-814D15.2 RP11-484L7.1 ZNF732 C6orf163 CTD-3018O17.6 WDR17 ZNF729 CTD-2116N17.1 DBF4P1 ST13P5 PDE7B ACSM6 CTB-50E14.5 RP11-211G3.2 NUS1P1
RP5-1021I20.4 RP11-561N12.2 ENPP7P12 HMGB3P14 ST13P4 RP11-345I18.4 PDXDC2P RP6-22P16.1 ADHFE1 ZNF107 SRMP2 RPL21P109 RP11-88E18.1 RP11-225N10.3 PIGPP2 GAPDHP2 RP11-182N22.7 ZNF98 SLC25A15P2 SLC25A6P3 CTB-88F18.2 GPATCH11P1 RP11-47G4.1 DTWD2 HNRNPA1P66
FCF1P5 SPHAR RP11-101E19.8 PIGPP3 RP3-472M2.2 CTD-2119L1.1 RP11-58H15.3 ZNF735 PTTG1P1 RP11-760D2.4 CDR1 RP11-1082L8.1 ZNF736P6Y RP11-791G16.4 ZNF736P5Y RP11-32B5.2 RP11-361A23.2 UBE2CP1 ZFRP1 RP11-57B24.2 RP11-10F11.2 RP11-162I7.2 RP5-1053E7.3 RP11-665C16.1 ZNF730
NIFKP2 IL2 RP11-293D9.2 YBX1P3 ZNF725P RNASE8 RP1-319M7.2 RPL23AP78 RPL21P47 AC013429.4 OR10AE1P RP11-341D18.6 CHCHD3P3 RP5-837M10.1 RPL23AP50 RPL21P129 FAM8A3P CTC-250P20.1 RP11-214J9.1 KLHL2P1 CTB-1I21.2 RP11-317B3.2 METTL15P3 RP4-607J2.1 RP11-557F20.2
GGTLC2 CNOT7P2 RP11-56H16.1 CTD-2015H6.2 AL356289.1 BEND3P2 CLIC1P1 ADH5P2 RP11-953B20.2 CTD-2272G21.2 RP11-365D23.4 FKBP4P6 ST13P15 ST13P16 RPL21P75 RP11-569A2.2 RP11-813P10.2 RAP1AP ZNF679 RP11-175B9.3 ELK2BP RP11-136C24.1 FAM220BP RP11-203L2.3 RP11-372K20.1
RP13-346H10.2 BTBD10P2 RP11-629O4.1 RP11-81H14.3 TPT1P14 PRDM5 RP1-101G11.2 RP1-281H8.3 MAPK6P2 TRDMT1 RP11-58A17.2 AC002519.6 ST13P21 PRELID3BP10 ATP5PBP1 RP1-102G20.4 RP4-792G4.3 RP11-274J15.2 CTD-2122P11.1 RP3-355L5.3 SMARCE1P2 TMEM14EP RPS4XP18 BNIP3P25 HMGN2P28
FNBP1P1 RP11-959F10.5 PDLIM1P1 SYNJ2BP-COX16 MAGOH2P RP11-454P7.1 NPM1P32 HNRNPA1P26 CCNT2 RPL21P106 LARP1P1 ZNF479 RPS26P3 BNIP3P8 HNRNPA1P7 ZNF736P1Y KRASP1 SLC2A3P4 BTBD10P1 RAP1BP3 RP3-509I19.1 RPL23AP18 RP11-177C12.4 GAPDHP76 CTD-2571L23.9
CDC42P2 IPO7P1 RP11-423F24.3 MTND5P29 RPL7P10 RP11-112N19.1 RP11-760D2.13 RP11-204C16.4 RP11-73M18.11 QRSL1P3 ZNF678 RPL21P110 ST13P13 TMED11P AC027612.1 TLK1P1 CTAGE15 YWHAZP7 GDI2P1 GLULP4 RP11-430C7.2 XXBAC-B562F10.12 ICE1 RP11-146N23.1 RP11-488L18.4
RGPD4 RP11-359H18.2 RPL21P66 VDAC2P1 RP4-814D15.1 RPL7AP10 HNRNPA1P57 RPL7P45 RP5-933K21.2 RPL23AP73 ADH5P3 POM121L14P RPL21P103 RP11-19G24.1 RPS27AP2 ZNF680P1 CDC42P5 AC010412.1 AC022405.1 ADAM7 ST13P10 RP3-399J4.1 RPL21P136 TUBBP10 TOMM20P1
RP11-11C20.1 RP11-536C10.1 MTRNR2L4 RP11-325E14.2 GLUD2 RP11-420A21.1 PCDHGC5 RP11-444J21.2 ZNF727 CTB-50L17.14 HERC2P10 RP11-73B8.1 RBMXP1 VPS26AP1 RPL23AP52 SF3A3P1 ZNF595 ADH5P4 MTND2P32 ADGRE4P RPL23AP31 NPM1P10 AC092835.2 ZNF100 EEF1A1P30
HNRNPCP10 RPL21P71 SPATA2P1 AC006445.7 RP11-439L8.2 TSPYL1 KRT8P28 RP11-536C10.12 NPM1P27 AC002069.6 CCSER1 RPL23AP95 RPL35P9 RPS6P22 RPL7P26 CYCSP23 MTCYBP14 ST13P19 ST13P20 CHCHD3P1 HNRNPCP3 EGFEM1P KRT8P25 CTD-2561J22.2 RP11-355K23B.1

Transcription factor: ZNF208 (zinc finger protein 208)
